PD120627
Homo sapiens, Probes & Drugs

Targets (6):
- ALDH1A1 (aldehyde dehydrogenase 1 family member A1): biochemical pActivity 4.55
- GAA (alpha glucosidase): biochemical pActivity 4.4
- GLA (galactosidase alpha): biochemical pActivity 4.3
- HPGD (15-hydroxyprostaglandin dehydrogenase): biochemical pActivity 4.5
- KDM4E (lysine demethylase 4E): biochemical pActivity 4.55
- MAPT (microtubule associated protein tau): biochemical pActivity 4.88
